Organism: Danio rerio
Source: Alliance of Genome Resources disease annotations
Evidence codes: IEA electronic annotation

Associated genes (3):
- chek2 (checkpoint kinase 2): implicated via orthology, IEA based on CHEK2 (Hsa)
- vdrb (vitamin D receptor b): implicated via orthology, IEA based on VDR (Hsa)
- vdra (vitamin D receptor a): implicated via orthology, IEA based on VDR (Hsa)

Disease: male breast cancer
A breast cancer that occurs in males.
Identifier: DOID:1614
Synonyms: malignant neoplasm of male breast
Parent terms: is a breast cancer; is a Male Breast Neoplasms
